Organism: Homo sapiens
Source: Harmonizome dataset PhosphoSitePlus Substrates of Kinases
Set type: kinase
Association: substrate-kinase associations from low-throughput or high-throughput phosphoproteomics data
Measurement: association by data aggregation

Genes (8):
- SF3B1 (splicing factor 3b subunit 1)
- HDAC5 (histone deacetylase 5)
- NKX3-1 (NK3 homeobox 1)
- CDKN1B (cyclin dependent kinase inhibitor 1B)
- HNF1A (HNF1 homeobox A)
- H3-3A (H3.3 histone A)
- CCND1 (cyclin D1)
- CDKN1A (cyclin dependent kinase inhibitor 1A)

Gene set: DYRK1B
dual-specificity tyrosine-(Y)-phosphorylation regulated kinase 1B. This gene encodes a member of a family of nuclear-localized protein kinases. The encoded protein participates in the regulation of the cell cycle. Expression of this gene may be altered in tumor cells, and mutations in this gene were found to cause abdominal obesity-metabolic syndrome 3. Alternative splicing results in multiple transcript variants. [provided by RefSeq, Jun 2014] (NCBI Entrez Gene Database, 9149)
Link: http://www.ncbi.nlm.nih.gov/gene/9149
